Two cell lines Cre-dependent notch activation these genes go
Homo sapiens, Enrichr library Enrichr Users Contributed Lists 2020

Set type: gene lists contributed by users
Resource: https://maayanlab.cloud/Enrichr

Up-regulated or higher (60):
- FIBIN (fin bud initiation factor homolog)
- IGF2BP3 (insulin like growth factor 2 mRNA binding protein 3)
- FHL1 (four and a half LIM domains 1)
- MGLL (monoglyceride lipase)
- ENDOD1 (endonuclease domain containing 1)
- COL3A1 (collagen type III alpha 1 chain)
- TAGLN (transgelin)
- RPL26L1 (ribosomal protein L26 like 1)
- NOTCH1 (notch receptor 1)
- CDC6 (cell division cycle 6)
- ACTG2 (actin gamma 2, smooth muscle)
- TNFRSF11B (TNF receptor superfamily member 11b)
- COL6A3 (collagen type VI alpha 3 chain)
- RPL26 (ribosomal protein L26)
- LY75 (lymphocyte antigen 75)
- CTSH (cathepsin H)
- TPM2 (tropomyosin 2)
- COL4A5 (collagen type IV alpha 5 chain)
- GLIPR1 (GLI pathogenesis related 1)
- COL6A1 (collagen type VI alpha 1 chain)
- LOXL4 (lysyl oxidase like 4)
- HOXA10 (homeobox A10)
- LOXL2 (lysyl oxidase like 2)
- EXO1 (exonuclease 1)
- CRIP2 (cysteine rich protein 2)
- ECE1 (endothelin converting enzyme 1)
- ACTA1 (actin alpha 1, skeletal muscle)
- PTN (pleiotrophin)
- COL15A1 (collagen type XV alpha 1 chain)
- CSPG4 (chondroitin sulfate proteoglycan 4)
- HOXC10 (homeobox C10)
- COL1A2 (collagen type I alpha 2 chain)
- RNF128 (ring finger protein 128)
- LY75-CD302 (LY75-CD302 readthrough)
- S1PR1 (sphingosine-1-phosphate receptor 1)
- MYCLP1 (MYCL pseudogene 1)
- COL6A2 (collagen type VI alpha 2 chain)
- FAM20A (FAM20A golgi associated secretory pathway pseudokinase)
- CNN1 (calponin 1)
- JAG1 (jagged canonical Notch ligand 1)
- FBN1 (fibrillin 1)
- MYCL (MYCL proto-oncogene, bHLH transcription factor)
- MYH11 (myosin heavy chain 11)
- MCM6 (minichromosome maintenance complex component 6)
- PLA1A (phospholipase A1 member A)
- PPP1R14A (protein phosphatase 1 regulatory inhibitor subunit 14A)
- KDELR3 (KDEL endoplasmic reticulum protein retention receptor 3)
- ASPN (asporin)
- CD109 (CD109 molecule)
- SPARC (secreted protein acidic and cysteine rich)
- COL1A1 (collagen type I alpha 1 chain)
- MCAM (melanoma cell adhesion molecule)
- TIMP3 (TIMP metallopeptidase inhibitor 3)
- OLFML2B (olfactomedin like 2B)
- ZDHHC2 (zDHHC palmitoyltransferase 2)
- JPH2 (junctophilin 2)
- F11R (F11 receptor)
- CTH (cystathionine gamma-lyase)
- AIG1 (androgen induced 1)
- MCM5 (minichromosome maintenance complex component 5)
